Disease: Childhood Absence Epilepsy 1
Species: Homo sapiens
Database: Rat Genome Database disease ontology annotations
Identifier: DOID:9009060
Synonyms: ECA1
Parent terms: is a childhood absence epilepsy
Evidence codes: IAGP association of genotype and phenotype

Genes annotated directly (1):
- GABRB3 (gamma-aminobutyric acid type A receptor subunit beta3): IAGP from ClinVar PMID:11198279; IAGP from ClinVar PMID:16199547; IAGP from ClinVar PMID:17576681; 17 more
